Organism: Rattus norvegicus
Source: Alliance of Genome Resources disease annotations
Evidence codes: IEA electronic annotation

Associated genes (1):
- Pcdh15 (protocadherin related 15): implicated via orthology, IEA based on PCDH15 (Hsa), Pcdh15 (Mmu)

Disease: autosomal recessive nonsyndromic deafness 23
An autosomal recessive nonsyndromic deafness that is characterized by prelingual onset with severe to profound, stable hearing loss and has material basis in mutation in the PCDH15 gene on chromosome 10q21.
Identifier: DOID:0110481
Synonyms: autosomal recessive deafness 23; AUTOSOMAL RECESSIVE NONSYNDROMIC HEARING LOSS 23; DFNB23
Parent terms: is a autosomal recessive nonsyndromic deafness
